negative regulation of monocyte extravasation (GO:2000438)
Mus musculus, miEAA, GO Annotations indirect mature

microRNAs (4):
mmu-miR-466d-5p, mmu-miR-466i-5p, mmu-miR-466k, mmu-miR-466l-5p
